# circulatory system process

Organism: Sus scrofa
Source: Gene Ontology annotations
Aspect: biological process
Evidence codes: IEA electronic annotation

An organ system process carried out by any of the organs or tissues of the circulatory system. The circulatory system is an organ system that moves extracellular fluids to and from tissue within a multicellular organism.

Genes annotated directly (1):
- SVEP1 (sushi, von Willebrand factor type A, EGF and pentraxin domain containing 1): involved in, IEA

Further genes annotated to more specific terms (189):
A0A900QS94, ABCC1, ABCG2A, ACE, ACE2, ACTC1, ADCY6, ADIPOQ, ADM, ADM2, ADM5, ADORA1, ADORA2B, ADRA1A, ADRA1B, ADRA1D, ADRA2A, ADRA2B, ADRA2C, ADRB1, ADRB2, ADRB3, AGER, AGT, AGTR1,
AGTR2, AGTRAP, ANK2, ANPEP, APOE, ATP1A2, ATP1B1, ATP2B1, ATP6AP2, AVP, AVPR1A, AVPR1B, AVPR2, BCR, BDKRB2, BMP6, BMPR2, CACNA1C, CACNA2D1, CALHM5, CARTPT, CASQ2, CDC42, CDK5RAP1, CORIN,
CSRP3, CTNNBIP1, DDAH1, DLL1, DOCK5, DRD1, DRD5, ECE1, EDN1, EDN2, EDN3, EDNRA, EDNRB, EMILIN1, ENPEP, F2R, F2RL1, F5, FBN1, FERMT2, FGD4, FGG, FLVCR2, FYN, GATA6,
GCH1, GCLC, GLP1R, GNA11, GNA12, GNA13, GPR37L1, GPR4, GRK2, GSK3A, HRH1, HRH2, HTR1A, HTR1B, HTR1D, HTR2B, HTR7, ID2, INS, ITGB1, KCNE1, KCNE2, KCNE4, KCNE5, KCNH2,
KCNJ2, KCNJ5, KCNJ8, KCNK3, KCNMA1, KCNQ1, KLK1, KNG1, LNPEP, LOC100515049, LRP5, MFSD2A, MYH7, MYL3, MYL4, MYL7, MYL9, MYLK, NMU, NOS1, NOS2, NOS3, NOX4, NPFF, NPPA,
NPPB, NPR1, NPR2, OLR1, OR51E2, OXTR, P00752, P2RX4, P2RY2, PDE2A, PDE3A, PKP2, PLVAP, PPCS, PRKAA1, PTPRJ, QRFP, RAMP2, RAMP3, RANGRF, REN, RGS2, RNLS, RYR2, SCN1B,
SCN2B, SCN3B, SCN4B, SGCD, SGCZ, SLC16A2, SLC1A1, SLC1A2, SLC1A3, SLC1A6, SLC1A7, SLC27A1, SLC27A4, SLC2A5, SLC5A1, SLC5A6, SLIT2, SOD1, TAC3, TBXA2R, TGFB1, TJP1, TJP3, TNNC1, TNNI3,
TNNT2, TPM1, TRDN, TRPV4, UTS2, UTS2B, UTS2R, VEGFA, WNK1, WNK4, WWTR1, YAP1, ZDHHC21, ZNHIT1

Identifier: GO:0003013
Parent terms: is a system process
Child terms with annotated genes: heart process (49); vascular process in circulatory system (96); blood circulation (166)
